# cardiac chamber development (GO:0003205)

Organism: Danio rerio
Source: FishEnrichr library GO Biological Process GeneRIF
Set type: genes linked to the term through PubMed papers that mention both

Genes (9):
- id4 (inhibitor of DNA binding 4)
- isl1a (ISL LIM homeobox 1a)
- nkx2-5 (NK2 homeobox 5)
- nkx2.7 (NK2 transcription factor related 7)
- nppa (natriuretic peptide A)
- nppb (natriuretic peptide B)
- nr2f1a (nuclear receptor subfamily 2, group F, member 1a)
- pitx2 (paired-like homeodomain 2)
- smad4a (SMAD family member 4a)
